Organism: Homo sapiens
Source: Harmonizome dataset GeneRIF Biological Term Annotations
Set type: biological term
Association: gene-biological term associations from literature-supported statements describing functions of genes
Measurement: association by literature curation

Genes (12):
AKT3, APOE, BRWD3, CNTNAP2, GCDH, HEPACAM, KPTN, NSD1, OFD1, PTEN, RIN2, SYT14

Gene list: macrocephaly
Occipitofrontal (head) circumference greater than 97th centile compared to appropriate, age matched, sex-matched normal standards. Alternatively, a apparently increased size of the cranium. (Human Phenotype Ontology, HP_0000256)
